Gene set: Breast cancer male
Species: Homo sapiens
Database: Enrichr library Rare Diseases AutoRIF Gene Lists
Set type: genes associated with a disease
Resource: https://amp.pharm.mssm.edu/geneshot/

Genes (104):
- PTEN (phosphatase and tensin homolog)
- CTNNB1 (catenin beta 1)
- KY (kyphoscoliosis peptidase)
- ALK (ALK receptor tyrosine kinase)
- CDH1 (cadherin 1)
- BRCA2 (BRCA2 DNA repair associated)
- BAX (BCL2 associated X, apoptosis regulator)
- MKI67 (marker of proliferation Ki-67)
- PCNA (proliferating cell nuclear antigen)
- SRC (SRC proto-oncogene, non-receptor tyrosine kinase)
- ARC (activity regulated cytoskeleton associated protein)
- MYC (MYC proto-oncogene, bHLH transcription factor)
- TERT (telomerase reverse transcriptase)
- CDKN2A (cyclin dependent kinase inhibitor 2A)
- KRAS (KRas proto-oncogene, GTPase)
- RAD51D (RAD51 paralog D)
- PIK3CA (phosphatidylinositol-4,5-bisphosphate 3-kinase catalytic subunit alpha)
- ERBB3 (erb-b2 receptor tyrosine kinase 3)
- CDK4 (cyclin dependent kinase 4)
- SIRT1 (sirtuin 1)
- CYP3A4 (cytochrome P450 family 3 subfamily A member 4)
- BID (BH3 interacting domain death agonist)
- BRAF (B-Raf proto-oncogene, serine/threonine kinase)
- VEGFA (vascular endothelial growth factor A)
- CYP19A1 (cytochrome P450 family 19 subfamily A member 1)
- TOP2A (DNA topoisomerase II alpha)
- ZEB1 (zinc finger E-box binding homeobox 1)
- SRI (sorcin)
- MDM2 (MDM2 proto-oncogene)
- ERBB2 (erb-b2 receptor tyrosine kinase 2)
- GATA3 (GATA binding protein 3)
- MLH1 (mutL homolog 1)
- CXCR4 (C-X-C motif chemokine receptor 4)
- RAD51C (RAD51 paralog C)
- EGFR (epidermal growth factor receptor)
- CD24 (CD24 molecule)
- TNF (tumor necrosis factor)
- EZH2 (enhancer of zeste 2 polycomb repressive complex 2 subunit)
- GAN (gigaxonin)
- NOTCH1 (notch receptor 1)
- CASP3 (caspase 3)
- YAP1 (Yes1 associated transcriptional regulator)
- CD274 (CD274 molecule)
- STAT3 (signal transducer and activator of transcription 3)
- MTOR (mechanistic target of rapamycin kinase)
- SLN (sarcolipin)
- REN (renin)
- CEACAM5 (CEA cell adhesion molecule 5)
- MMP2 (matrix metallopeptidase 2)
- EPCAM (epithelial cell adhesion molecule)
- ASL (argininosuccinate lyase)
- HIF1A (hypoxia inducible factor 1 subunit alpha)
- PRKN (parkin RBR E3 ubiquitin protein ligase)
- MSH2 (mutS homolog 2)
- CHEK2 (checkpoint kinase 2)
- OSCAR (osteoclast associated Ig-like receptor)
- ATM (ATM serine/threonine kinase)
- ABCC2 (ATP binding cassette subfamily C member 2)
- BCL2 (BCL2 apoptosis regulator)
- EGF (epidermal growth factor)
- PALB2 (partner and localizer of BRCA2)
- CRP (C-reactive protein)
- RHO (rhodopsin)
- TGFB1 (transforming growth factor beta 1)
- ABCG2 (ATP binding cassette subfamily G member 2 (JR blood group))
- CYP3A5 (cytochrome P450 family 3 subfamily A member 5)
- POR (cytochrome p450 oxidoreductase)
- TG (thyroglobulin)
- CCK (cholecystokinin)
- BCR (BCR activator of RhoGEF and GTPase)
- AHR (aryl hydrocarbon receptor)
- TLE5 (TLE family member 5, transcriptional modulator)
- BRIP1 (BRCA1 interacting DNA helicase 1)
- AKT1 (AKT serine/threonine kinase 1)
- CD34 (CD34 molecule)
- MMP9 (matrix metallopeptidase 9)
- NODAL (nodal growth differentiation factor)
- APC (APC regulator of Wnt signaling pathway)
- PDF (peptide deformylase, mitochondrial)
- ETV6 (ETS variant transcription factor 6)
- PTGS2 (prostaglandin-endoperoxide synthase 2)
- RAD51 (RAD51 recombinase)
- BAD (BCL2 associated agonist of cell death)
- NTRK3 (neurotrophic receptor tyrosine kinase 3)
- CHIA (chitinase acidic)
- GAL (galanin and GMAP prepropeptide)
- NPS (neuropeptide S)
- IL6 (interleukin 6)
- RET (ret proto-oncogene)
- PGR (progesterone receptor)
- AFP (alpha fetoprotein)
- CD44 (CD44 molecule (IN blood group))
- TP53 (tumor protein p53)
- CD4 (CD4 molecule)
- MUC1 (mucin 1, cell surface associated)
- KIT (KIT proto-oncogene, receptor tyrosine kinase)
- BRCA1 (BRCA1 DNA repair associated)
- MAK (male germ cell associated kinase)
- ABCB1 (ATP binding cassette subfamily B member 1)
- HP (haptoglobin)
- ANG (angiogenin)
- MCC (MCC regulator of Wnt signaling pathway)
- CCND1 (cyclin D1)
- POLE (DNA polymerase epsilon, catalytic subunit)
